Gene set: bmp4
Species: Danio rerio
Database: FishEnrichr library GO Biological Process 2018
Set type: genes annotated to a Gene Ontology biological process

Genes (41):
cxxc5a nog3 cfap298 cdx1a dnaaf11 prkcsh igf2b rp2 c1galt1b wnt5a cdx4 dnmbp wwtr1 pard6gb greb1l epb41l5 tnnt2a notch3 ift27 nek8 pde1a kcnj10a ift38 mib1 kif3b
tbx2a cenpf iqcb1 invs tfap2b gli2a nphs2 casp9 cep290 ift172 tbx2b ift54 nphs1 six2a pde6d ap1m2
